negative regulation of action potential
Rattus norvegicus, Gene Ontology annotations

Any process that stops, prevents, or reduces the frequency, rate or extent of action potential creation, propagation or termination. This typically occurs via modulation of the activity or expression of voltage-gated ion channels.

Identifier: GO:0045759
Synonyms: down regulation of action potential; down-regulation of action potential; downregulation of action potential
Parent terms: is a negative regulation of biological process; is a regulation of action potential
Regulates: negatively regulates action potential
Child terms with annotated genes: negative regulation of ventricular cardiac muscle cell action potential (1); negative regulation of neuronal action potential (4)
Aspect: biological process
Evidence codes: IEA electronic annotation; IMP mutant phenotype; ISO sequence orthology; ISS sequence or structural similarity

Genes annotated directly (6):
- Hcn1 (hyperpolarization-activated cyclic nucleotide-gated potassium channel 1): involved in, IMP PMID:22884333
- Cnr1 (cannabinoid receptor 1): involved in, IMP PMID:20067581; IEA
- Cnr2 (cannabinoid receptor 2): involved in, IMP PMID:19616018; IEA
- Sumo1 (small ubiquitin-like modifier 1): involved in, ISS; ISO
- Chrnb2 (cholinergic receptor nicotinic beta 2 subunit): acts upstream of or within, ISO
- Scn9a (sodium voltage-gated channel alpha subunit 9): involved in, IMP PMID:31550995

Further genes annotated to more specific terms (5):
- Kcnc4 (potassium voltage-gated channel subfamily C member 4)
- Pyy (peptide YY)
- Bin1 (bridging integrator 1)
- Cntnap2 (contactin associated protein 2)
- Npy2r (neuropeptide Y receptor Y2)
